Organism: Xenopus laevis
Source: Alliance of Genome Resources disease annotations
Evidence codes: IEA electronic annotation

Associated genes (2):
- lgi1.L (leucine-rich, glioma inactivated 1 L homeolog): implicated via orthology, IEA based on LGI1 (Hsa)
- lgi1.S (leucine-rich, glioma inactivated 1 S homeolog): implicated via orthology, IEA based on LGI1 (Hsa)

Disease: familial temporal lobe epilepsy 1
A temporal lobe epilepsy characterized by autosomal dominant inheritance of partial seizures originating from the temporal lobe that are often accompanied by auditory symptoms and that has material basis in heterozygous mutation in the LGI1 gene on chromosome 10q24.
Identifier: DOID:0060748
Synonyms: ADLTE; ADPEAF; AUTOSOMAL DOMINANT EPILEPSY WITH AUDITORY FEATURES; Autosomal Dominant Lateral Temporal Lobe Epilepsy; Autosomal dominant partial epilepsy with auditory features; ETL1
Parent terms: is a autosomal dominant disease; is a temporal lobe epilepsy; is a sleep disorder
